Organism: Rattus norvegicus
Source: Alliance of Genome Resources disease annotations
Evidence codes: IEA electronic annotation

Associated genes (2):
- Arg2 (arginase 2): implicated via orthology, IEA based on Arg (Dme), argn-1 (Cel)
- Arg1 (arginase 1): implicated via orthology, IEA based on ARG1 (Hsa), Arg (Dme), Arg1 (Mmu), argn-1 (Cel); IEA based on ARG1 (Hsa)

Disease: hyperargininemia
An urea cycle disorder that involves arginase deficiency resulting in elevated levels of plasma arginine.
Identifier: DOID:9278
Synonyms: ARG1 deficiencies; ARG1 deficiency; arginase deficiencies; Arginase Deficiency; arginase deficiency disease; arginase deficiency diseases
Parent terms: is a urea cycle disorder
